Creutzfeldt-Jakob disease
Homo sapiens, DISEASES (Jensen lab), knowledge channel; confidence from 1 to 5

A rare transmissible encephalopathy most prevalent between the ages of 50 and 70 years. Affected individuals may present with sleep disturbances, personality changes, ATAXIA; APHASIA, visual loss, weakness, muscle atrophy, MYOCLONUS, progressive dementia, and death within one year of disease onset. A familial form exhibiting autosomal dominant inheritance and a new variant CJD (potentially associated with ENCEPHALOPATHY, BOVINE SPONGIFORM) have been described. Pathological features include prominent cerebellar and cerebral cortical spongiform degeneration and the presence of PRIONS. (From N Engl J Med, 1998 Dec 31;339(27))

Identifier: DOID:11949
Synonyms: CJD; Creutzfeldt Jacob Disease; Creutzfeldt Jacob syndrome; Creutzfeldt-Jakob syndrome; familial Creutzfeldt Jakob disease; familial Creutzfeldt-Jakob diseases
Parent terms: is a dementia; is a prion disease

Genes annotated directly: confidence 4, AmyCo (8):
C1QA, C3, PRNP, C1QB, YWHAZ, APCS, C1QC, APOE
